Organism: Homo sapiens
Source: miEAA, NPInter mature

microRNAs (18):
- hsa-miR-1260a
- hsa-miR-1260b
- hsa-miR-145-3p
- hsa-miR-218-1-3p
- hsa-miR-302b-3p
- hsa-miR-302d-3p
- hsa-miR-335-3p
- hsa-miR-34b-3p
- hsa-miR-485-3p
- hsa-miR-513a-3p
- hsa-miR-518c-3p
- hsa-miR-5195-3p
- hsa-miR-607
- hsa-miR-628-3p
- hsa-miR-629-3p
- hsa-miR-644a
- hsa-miR-664a-3p
- hsa-miR-892b

microRNA set: APH1B
